Organism: Macaca mulatta
Source: Gene Ontology annotations
Aspect: biological process
Evidence codes: IEA electronic annotation

Genes annotated directly (1):
- IL6 (interleukin 6): involved in, IEA

GO term: hepatic immune response
An immune response taking place in the liver.
Identifier: GO:0002384
Parent terms: is a organ or tissue specific immune response
